Palate fistula
Homo sapiens, DisGeNET, all sources

UMLS: C2032780
Class: Finding

Score 0.1 to 0.3 (10):
BMP4, CDH1, DLG1, DLX4, IRF6, MSX1, PTCH1, NECTIN1, TP63, ARHGAP29
